Organism: Canis lupus familiaris
Source: Gene Ontology annotations
Aspect: biological process
Evidence codes: IBA biological aspect of ancestor; IEA electronic annotation; ISS sequence or structural similarity

Genes annotated directly (2):
- FAM111B (FAM111 trypsin like peptidase B): involved in, IBA
- OOEP (oocyte expressed protein): involved in, ISS

Genes annotated directly: involved in, IBA; IEA (11):
SMARCAL1, FAM111A, TONSL, ETAA1, ATRX, CENPX, CENPS, TRAIP, GEN1, BOD1L1, FBH1

Genes annotated directly: involved in, IEA (21):
A0A8I3P6F9, ASF1A, BLM, CDK9, DONSON, EME1, EXD2, FANCM, MMS22L, MUS81, PCNA, POLQ, PRIMPOL, RAD51, RAD51C, RECQL, RFWD3, TIPIN, WRN, XRCC3, ZRANB3

Further genes annotated to more specific terms (8):
HLTF, DNA2, MRE11, RAD50, RBBP8, SAMHD1, PARP1, EXO1

GO term: replication fork processing
The process in which a DNA replication fork that has stalled is restored to a functional state and replication is restarted. The stalling may be due to DNA damage, DNA secondary structure, bound proteins, dNTP shortage, or other causes.
Identifier: GO:0031297
Synonyms: collapsed replication fork processing; recovery from replication fork arrest; recovery from replication fork stalling
Parent terms: is a DNA-templated DNA replication maintenance of fidelity
Child terms with annotated genes: replication fork reversal (4); DNA strand resection involved in replication fork processing (5); mitotic recombination-dependent replication fork processing (1)
